Compounds and their targets, DGIdb
Organism: Homo sapiens
Each line gives the genes, then the name.

MS4A1 (TTD) -> CD20-CAR-T Cells
MS4A1 (TTD); CD19 (TTD) -> ANTI-CD20 CAR T CELLS PREPARATION
MS4A1 (TTD); VEGFA (TTD) -> Bevacizumab + Rituximab
MS4A1 (TTD, TdgClinicalTrial) -> SBI-087
MS4A1 (TdgClinicalTrial) -> ANTI-CD20 (HA20) MONOCLONAL ANTIBODY
MS4A1 (antibody, binder; ChEMBL, FDA, GuideToPharmacology, PharmGKB, TTD, TdgClinicalTrial); TP53 (JAX-CKB) -> OBINUTUZUMAB
MS4A1 (antibody, binder; ChEMBL, GuideToPharmacology, MyCancerGenome, PharmGKB, TEND, TTD, TdgClinicalTrial) -> IBRITUMOMAB TIUXETAN
MS4A1 (antibody, binder; ChEMBL, GuideToPharmacology, MyCancerGenome, PharmGKB, TTD, TdgClinicalTrial) -> OFATUMUMAB
MS4A1 (antibody, binder; ChEMBL, GuideToPharmacology, TTD) -> VELTUZUMAB
MS4A1 (antibody, binder; ChEMBL, GuideToPharmacology, TTD) -> UBLITUXIMAB
MS4A1 (antibody, binder; ChEMBL, GuideToPharmacology, TTD, TdgClinicalTrial) -> OCRELIZUMAB
MS4A1 (binder; ChEMBL) -> TOSITUMOMAB 131I
MS4A1 (binder; ChEMBL) -> YTTRIUM Y 90 IBRITUMOMAB TIUXETAN
MS4A1 (binder; ChEMBL) -> OCARATUZUMAB
MS4A1 (binder; ChEMBL, TTD) -> TRU-015
MS4A1 (binder; ChEMBL, TdgClinicalTrial) -> LFB-R603
MSH6 (CIViC); MSH2 (CIViC) -> ANTI-PD-1 MONOCLONAL ANTIBODY MEDI0680
MSLN (TTD) -> CAR-T cells targeting Mesothelin
MSLN (TTD) -> CAR-T Cells targeting Mesothelin
MSLN (TTD) -> HuCART-meso cells
MSLN (TTD) -> Mesothelin-targeted T cells
MSLN (TTD) -> Anti-mesothelin CAR transduced PBL
MSLN (TTD) -> CART-meso cells
MSLN (TTD) -> CRS-207
MSLN (TTD) -> Anti-meso-CAR T cells
MSLN (TTD) -> CAR-T cells targeting mesothelin
MSLN (TTD) -> Autologous T cells transfected with chimeric anti-mesothelin immunoreceptor SS1
MSLN (TTD) -> ICasp9M28z T cell
MSLN (TTD) -> Anti-meso-CAR vector transduced T cells
MSLN (TTD) -> ANTI-MUC16/MMAE ANTIBODY-DRUG CONJUGATE DMUC4064A
MSLN (TTD) -> Meso-CART
MSLN (TTD) -> ANTI-MESOTHELIN CAR T CELLS PREPARATION
MSLN (TTD) -> AUTOLOGOUS MESOTHELIN-SPECIFIC CAR-T CELLS
MSLN (binder; ChEMBL, TTD) -> ANETUMAB RAVTANSINE
MSLN (binder; ChEMBL, TdgClinicalTrial); EEF2 (TdgClinicalTrial) -> SS1(DSFV)-PE38
MSLN (inhibitor; ChEMBL, TTD, TdgClinicalTrial) -> AMATUXIMAB
MSMB (TTD) -> TIGAPOTIDE
MST1R (GuideToPharmacology) -> MACROPHAGE STIMULATING PROTEIN 1
MST1R (TTD) -> RON mab
MST1R (TTD) -> RON Monoclonal Antibody
